Disease: cerebral cavernous malformation 3
Species: Homo sapiens
Database: Alliance of Genome Resources disease annotations
Description: A cerebral cavernous malformation that has material basis in mutation in the PDCD10 gene on chromosome 3q26.1.
Identifier: DOID:0060671
Synonyms: CCM3; cerebral cavernous malformations 3; PDCD10-related disorder
Parent terms: is a autosomal dominant disease; is a intellectual disability; is a Familial Cerebral Cavernous Malformation; is a Micrognathism
Evidence codes: IAGP association of genotype and phenotype; IEA electronic annotation

Associated genes (1):
- PDCD10 (programmed cell death 10): implicated, IAGP PMID:17041941; IAGP; IAGP PMID:15543491; 5 more | implicated via orthology, IEA based on Pdcd10 (Mmu)
